GO term: negative regulation of muscle hyperplasia
Species: Homo sapiens
Database: Gene Ontology annotations
Description: Any process that stops, prevents, or reduces the frequency, rate, or extent of muscle hyperplasia.
Identifier: GO:0014740
Parent terms: is a regulation of muscle hyperplasia; is a negative regulation of muscle adaptation
Regulates: negatively regulates muscle hyperplasia
Aspect: biological process
Evidence codes: IEA electronic annotation; ISS sequence or structural similarity

Genes annotated directly (2):
- KLF4 (KLF transcription factor 4): involved in, IEA
- NOS3 (nitric oxide synthase 3): involved in, ISS; IEA
